leukocyte differentiation
Mus musculus, miEAA, miRPathDB GO Biological process mature

microRNAs (5):
- mmu-miR-135a-5p
- mmu-miR-135b-5p
- mmu-miR-3078-5p
- mmu-miR-532-5p
- mmu-miR-582-5p
